Organism: Xenopus tropicalis
Source: Gene Ontology annotations
Aspect: biological process
Evidence codes: IBA biological aspect of ancestor

Genes annotated directly (2):
- snx8 (sorting nexin 8): involved in, IBA
- trappc10 (trafficking protein particle complex subunit 10): involved in, IBA

GO term: early endosome to Golgi transport
The directed movement of substances from early endosomes to the Golgi.
Identifier: GO:0034498
Synonyms: PGE to Golgi transport; post-Golgi endosome to Golgi transport
Parent terms: is a retrograde transport, endosome to Golgi; is a Golgi vesicle transport
